Organism: Homo sapiens
Source: DisGeNET, all sources
Class: Finding

Score 0.1 to 0.3 (18):
GJB2, KCNQ1, MITF, MYO7A, SLC26A4, PRPS1, PTPN11, USH2A, SMC1A, KIAA0586, HUWE1, SF3B4, BBS9, PTRH2, TMEM67, TMC1, DMBX1, SLC26A4-AS1

Disease: Hearing Loss
UMLS: C3887873
